# ERCC4-ERCC1 complex

Organism: Rattus norvegicus
Source: Gene Ontology annotations
Aspect: cellular component
Evidence codes: IEA electronic annotation; ISO sequence orthology

A heterodimeric nucleotide-excision repair complex that has endonuclease activity specific for bubble structures characteristic of certain DNA lesions. The subunits are known as XPF/ERCC4 and ERCC1 in mammals, and Rad1p and Rad10p in S. cerevisiae.

Genes annotated directly (1):
- Slx4 (SLX4 structure-specific endonuclease subunit): colocalizes with, IEA | part of, ISO

Genes annotated directly: part of, ISO (4):
Ercc1, Ercc4, Xrcc1, Xrcc4

Identifier: GO:0070522
Synonyms: Rad1-Rad10 complex; XPF-ERCC1 complex
Parent terms: is a nucleotide-excision repair complex
